# phosphoglycolate phosphatase activity

Organism: Saccharomyces cerevisiae S288C
Source: Gene Ontology annotations
Aspect: molecular function
Evidence codes: IBA biological aspect of ancestor; IDA direct assay; IEA electronic annotation

Catalysis of the reaction: 2-phosphoglycolate + H2O = glycolate + phosphate.

Genes annotated directly (1):
- PHO13 (4-nitrophenylphosphatase): enables, IDA PMID:27294321; IEA; IBA

Identifier: GO:0008967
Parent terms: is a phosphatase activity
